ZFHX3 (zinc finger homeobox 3)
Homo sapiens, ChEA3 tissue library, all tissues

Content: genes co-expressed with the factor in samples of this tissue

Co-expressed genes (300):
STUM, REPS2, HOXC12, CRB2, SKOR2, IRS4, DISP2, ANKRD30BL, METRN, FOXF2, PLCG2, IGFN1, EGR3, RP11-958N24.1, PRRC2B, TRIM47, FBRSL1, SCARA3, UBR4, CENPB, MBD3, TRRAP, FOXK1, MEGF8, TNRC18,
MAPK4, DNM1P47, GDF1, INTS1, HES4, PKD1P5, HUWE1, PKD1P1, ABCA13, MACF1, H1-10, MEX3D, FLNA, CDKN2A, GSG1L, HCFC1, ELOA3P, JAG2, NRSN1, GJD3, PRR12, SAMD11, CSNK1E, PPEF2, FOXC1,
NCOR2, DCHS1, UBE2M, AC010970.2, TRIO, PLEKHA4, RAI1, SF3A2, AC009299.5, GOLGA3, TMEM132E, SLC4A2, VWFP1, RHOB, FBXL19, DYNC1H1, CHPF, HECTD4, CEBPD, NFYAP1, SCRIB, POLE, SBF1, TMEM132A, TEX101,
LRRC55, SFXN5, KMT2D, IRF2BP1, ZNF503, TTYH3, EP400, EPN1, CIC, SELENON, GPR37L1, CERS1, MAZ, MTCL2, UTS2R, GFAP, ABL2, PHRF1, ITGA7, EVC, CICP14, UBE2S, AHNAK2, SMAD6, ATAD3A,
NT5DC2, STK11, LRRN4, HHIP, H1-4, RPTOR, TAOK2, RASGEF1C, HTT, MTRNR2L7, URB1, PKD1, CDT1, ZNF354B, RP11-1212A22.1, SPEN, PDXK, PRKDC, VPS13D, PLXNA3, DVL1, SYMPK, SPTBN1, ARHGEF12, FCGBP,
PLXND1, PDGFB, GPC1, SCAF1, GTF3C1, NRP2, DAPK3, NACC2, SOX18, SPTAN1, HSPG2, LTBP3, SEC16A, VWF, FAM20C, ZNF865, SFT2D2, SRCAP, COL7A1, PLLP, STMN2, GNB2, PKN1, CTXN1, DGKH,
SKI, ZNF460, MORC4, MNX1, HS3ST4, LRP3, PLEC, CHI3L2, NRARP, HERC2, AGAP1, GCN1, SMARCA4, NEDD4, ROBO4, NUMA1, OBSL1, MICAL3, SLC5A8, F8A2, H2AX, RREB1, BMPR2, PTPRS, GPR88,
PCNX3, AHDC1, LPP, BIRC6, RIMBP3C, MAP7D1, HRNR, WNK1, ALYREF, VPS13C, MTA1, ZNF787, NOC2LP2, BMP6, HMX1, BLOC1S6, RBM15, ZBTB7C, HTR1B, KIAA1328, KMT2A, RAMP3, SMG1, ARHGAP35, KDM5C,
LONP1, ANKRD52, BAHCC1, PRRC2A, IRAK1, SPTBN2, ZNF768, ZNF703, NPLOC4, HOXD11, TBC1D10B, CHPF2, LRP1, HOXD9, HSPB1, H2AC20, FAM241A, SHB, DOCK6, PIEZO1, WDFY3, KCNA4, NFIC, GAP43, RNF169,
CAPN15, THOP1, CHD6, CHI3L1, NELFB, CLUH, SIPA1L3, SON, ITPR2, RP11-603B24.2, CTU1, NFAT5, CREBBP, MPRIP, H3C7, RNF40, AP3D1, SULT1B1, TMUB1, APLN, RAC3, WDPCP, ITPKB, MROH1, DDR1,
RPAP2, INPPL1, CFAP54, NFASC, ZNF282, PALD1, POLR2J3, SH3RF3, KMT2B, KRT18P36, BRF1, ZNF853, PGM2L1, ZNF316, MYBBP1A, LRIG1, HOXD10, NUMBL, GPSM1, POLRMT, ZMYND19, FRK, MGRN1, CDC42EP1, AGRN,
HOXD13, RASEF, CLIP2, PEAK1, ARHGEF17, MAN1C1, ZNF580, SLC47A2, CDC42EP4, TMEM14EP, H2AC21, CBARP, SQSTM1, NSD1, SERPINB3, FMN2, WDR90, PIRT, H2BC18, CRIP2, GLIS3, TNC, TNPO2, AC009065.1, SYNE1
